Organism: Mus musculus
Source: Alliance of Genome Resources disease annotations
Evidence codes: IEA electronic annotation; TAS traceable author statement

Associated genes (6):
- Ccnd1 (cyclin D1): implicated via orthology, IEA based on CCND1 (Hsa)
- Epas1 (endothelial PAS domain protein 1): marker via orthology, IEA based on EPAS1 (Hsa)
- Hif1a (hypoxia inducible factor 1, alpha subunit): implicated via orthology, IEA based on HIF1A (Hsa)
- Mmp3 (matrix metallopeptidase 3): implicated via orthology, IEA based on MMP3 (Hsa)
- Slc18a1 (solute carrier family 18 (vesicular monoamine), member 1): marker via orthology, IEA based on SLC18A1 (Hsa)
- Vhl: implicated, TAS (Vhl<tm1Lss>) PMID:19340311; TAS (Vhl<tm1Jae>) PMID:11171994; TAS (Vhl<tm1Jae>) PMID:15798202; 7 more | implicated via orthology, IEA based on VHL (Hsa), Vhl (Dme), vhl (Dre), vhl-1 (Cel)

Disease: von Hippel-Lindau disease
An autosomal dominant disorder caused by mutations in a tumor suppressor gene. This syndrome is characterized by abnormal growth of small blood vessels leading to a host of neoplasms. They include HEMANGIOBLASTOMA in the RETINA; CEREBELLUM; and SPINAL CORD; PHEOCHROMOCYTOMA; pancreatic tumors; and renal cell carcinoma (see CARCINOMA, RENAL CELL). Common clinical signs include HYPERTENSION and neurological dysfunctions.
Identifier: DOID:14175
Synonyms: angiomatosis retinae; Familial Cerebelloretinal Angiomatosis; familial cerebello retinal angiomatosis; Hippel-Lindau disease; Hippel-Lindau syndrome; Lindau's disease
Parent terms: is a hemangioblastoma; is a Neurocutaneous Syndromes; is a Angiomatosis
